Organism: Arabidopsis thaliana
Source: Gene Ontology annotations
Aspect: molecular function
Evidence codes: IEA electronic annotation

Genes annotated directly (1):
- MEE18 (maternal effect embryo arrest 18): enables, IEA

GO term: LPPG:FO 2-phospho-L-lactate transferase activity
Catalysis of the reaction: 7,8-didemethyl-8-hydroxy-5-deazariboflavin + lactyl-2-diphospho-5'-guanosine = coenzyme F420-0 + GMP.
Identifier: GO:0043743
Parent terms: is a phosphotransferase activity, alcohol group as acceptor
